Compounds and their targets, Probes & Drugs
Organism: Homo sapiens

PD216875: TNKS2 (biochemical pActivity 6.64); PARP3 (biochemical pActivity 4.3); TNKS (biochemical pActivity 5.96)
PD217224: TNKS2 (biochemical pActivity 6.82); TNKS (biochemical pActivity 6.21); PARP3 (biochemical pActivity 4.47)
PD229252: TNKS2 (biochemical pActivity 6.88)
G007-LK: TNKS2 (biochemical pActivity 7.07); TNKS (biochemical pActivity 7.24); SULT2A1 (biochemical pActivity 6.0)
K-756: TNKS2 (biochemical pActivity 7.44; cellular pActivity 7.44); PARP1 (biochemical pActivity 5.1); TNKS (biochemical pActivity 7.51; cellular pActivity 7.51)
PD183329: TNKS2 (biochemical pActivity 7.52); TNKS (biochemical pActivity 7.5); PARP1 (biochemical pActivity 6.98; cellular pActivity 6.89)
exo-IWR 1: TNKS2 (biochemical pActivity 7.54; cellular pActivity 5.3); TNKS (biochemical pActivity 6.26); WNT3 (cellular pActivity 5.3)
PD134172: TNKS2 (biochemical pActivity 7.68); TNKS (cellular pActivity 6.28)
G007-LK: TNKS2 (biochemical pActivity 7.6; cellular pActivity 7.3); TNKS (biochemical pActivity 7.34; cellular pActivity 7.3)
PMID27841036-Compound-23: TNKS2 (biochemical pActivity 7.72); PARP1 (biochemical pActivity 7.27)
WIKI4: TNKS2 (biochemical pActivity 7.82)
PD179964: TNKS2 (biochemical pActivity 7.92); TNKS (biochemical pActivity 7.43); PARP1 (biochemical pActivity 6.05; cellular pActivity 6.72)
PMID27841036-Compound-24: TNKS2 (biochemical pActivity 8.02); PARP1 (biochemical pActivity 8.38)
PD179875: TNKS2 (biochemical pActivity 8.48); TNKS (biochemical pActivity 7.46); PARP1 (biochemical pActivity 6.3; cellular pActivity 6.36)
PD179949: TNKS2 (biochemical pActivity 8.52); PARP1 (biochemical pActivity 5.92; cellular pActivity 6.66); TNKS (biochemical pActivity 7.28)
WAY-659977: TNKS2 (biochemical pActivity 8.7); TNKS (biochemical pActivity 8.1); PARP2 (biochemical pActivity 6.03)
JW55: TNKS2 (inhibitor; biochemical pActivity 6.08); TNKS (inhibitor; biochemical pActivity 5.72); PARP1 (biochemical pActivity 5.75)
BASROPARIB: TNKS2 (inhibitor; biochemical pActivity 8.49); TNKS (inhibitor; biochemical pActivity 8.24)
Reldesemtiv: TNNC2 (activator; drug target); TNNI2 (activator; drug target); TNNT3 (activator; drug target)
PD128247: TNNI3K (biochemical pActivity 7.8)
NETROPSIN: TOP1 (biochemical pActivity 4.21); PLG (biochemical pActivity 4.4); PLAU (biochemical pActivity 4.52)
PD138962: TOP1 (biochemical pActivity 4.32); BOTA (covalent)
CHO793076: TOP1 (biochemical pActivity 5.64)
TAS-103: TOP1 (biochemical pActivity 5.7); REP (biochemical pActivity 5.52)
(5Z,9Z)-5,9-heptacosadienoic acid: TOP1 (biochemical pActivity 6.05)
NB-506: TOP1 (biochemical pActivity 6.16)
PD085347: TOP1 (biochemical pActivity 7.05); PRKCA (biochemical pActivity 4.39)
PD082395: TOP1 (biochemical pActivity 7.16)
PD082351: TOP1 (biochemical pActivity 7.26)
PD083919: TOP1 (biochemical pActivity 7.38)
FL118: TOP1 (biochemical pActivity 7.3; cellular pActivity 7.57); DDX5 (biochemical pActivity 7.46)
PD083356: TOP1 (biochemical pActivity 7.43)
PD084436: TOP1 (biochemical pActivity 7.5)
PD081719: TOP1 (biochemical pActivity 7.54; cellular pActivity 6.89)
compound 19 [PMID: 7707314]: TOP1 (biochemical pActivity 7.55)
PD083564: TOP1 (biochemical pActivity 7.66; cellular pActivity 6.38)
PD080783: TOP1 (biochemical pActivity 7.7)
PD081766: TOP1 (biochemical pActivity 7.77)
PD083025: TOP1 (biochemical pActivity 7.77)
PD084113: TOP1 (biochemical pActivity 8.48; cellular pActivity 7.14)
